Organism: Homo sapiens
Source: Enrichr library Rummagene signatures
Set type: gene sets mined from supplementary tables of open-access papers
Resource: https://rummagene.com/

Labelled up (249):
ABCC2, ABCG1, ABHD3, ABHD8, ACACB, ACOT1, ACOT2, ACYP2, ADGRG1, ADGRL2, AKR1C1, AKR1C2, AKR1C3, AKR1C4, AMACR, ANKHD1, ANKHD1-EIF4EBP3, ANKMY2, APPBP2, ASB6, ATG10, ATP6V1H, BCL6, BLVRB, BRPF3,
BTN2A1, BTN2A2, BTN2A3P, C1RL, CAMK2G, CAP2, CASP9, CBFA2T2, CCDC136, CCN1, CDK19, CENATAC, CEP70, CHN1, CHRNB1, CLCN3, CLDN23, CLIC3, CMKLR2, COX19, CPEB3, CPEB4, CSNK1G1, CSRNP2, CYB561D1,
CYB5D2, CYP4F11, CYP4F12, CYP4F2, CYTH2, CYTH3, DCP1A, DDX59, DENND4C, DIDO1, DNAJB2, DNAL4, DSG3, DSTYK, DUSP3, DVL2, EFCAB7, EPS8, ERBB3, FAM131A, FAM8A1, FBXO32, FBXW10, FBXW10B, FBXW7,
FGFR1OP2, FNBP1, FTL, FZD2, GABARAPL1, GABARAPL3, GCNT2, GDF15, GMPR, GPATCH2, H4C1, H4C11, H4C12, H4C13, H4C14, H4C15, H4C16, H4C2, H4C3, H4C4, H4C5, H4C6, H4C8, H4C9, HBP1,
HCFC1R1, HCFC2, HEG1, HMGCL, HOXC13, HRCT1, HSPA2, HSPB1, IFIT1, IFIT1B, ING4, INPP5D, IRF7, KIAA0513, KIF1B, KLHL24, KRCC1, KRT8, LCE1B, LCE1C, LCE1E, LCOR, LIME1, LMAN2L, LPAR5,
LYST, MBNL2, MBTD1, MC1R, MDM2, MED23, MEF2A, MICA, MICB, MITF, MMAB, MST1, MST1L, MTRF1L, MUC1, N4BP1, NFKBIE, NHLRC3, NKX2-5, NOXO1, NSUN3, NUDT7, NUPR1, NXT2, OLR1,
OVGP1, PAN2, PANX2, PAQR7, PARVB, PCNX2, PCYOX1, PDK4, PIK3C2B, PILRB, PKIA, PMAIP1, PPM1D, PPP1R15A, PPP1R3F, PPP2R2C, PREPL, PRMT9, PRRG4, PRSS16, PSMD10, RBM47, RFC3, RFX7, RGL1,
RHBDF1, RRAGC, RSPH3, RWDD3, SCARA3, SCG5, SEL1L3, SERPINA5, SERPINB7, SERPINI1, SFXN5, SIPA1L2, SLC22A15, SLC31A2, SMN1, SMN2, SMPDL3A, SNX29, SNX29P2, SPACA6, SPATA7, SPOCK1, SPSB1, STAT2, STK38,
STX3, SUOX, SWAP70, SYNJ1, TBC1D20, TENT5A, TICAM2, TIRAP, TMPRSS3, TNFRSF10A, TNFRSF10B, TNFRSF10C, TNFRSF10D, TNFSF13B, TPP1, TPST1, TRAFD1, TRIM16, TRIM16L, TRIM68, TRIML2, TTC23, TTC32, TULP3, UCN,
ULBP1, ULBP2, ULBP3, ULK1, UNK, VAMP1, VAV3, WDR20, YJU2B, YPEL3, YPEL5, ZBTB43, ZC2HC1A, ZC2HC1C, ZCWPW1, ZFAND2A, ZMAT5, ZNF18, ZNF185, ZNF266, ZNF428, ZNF561, ZNF562, ZUP1

Gene set: PMC7018718-41598 2020 59340 MOESM1 ESM.xlsx-Induced-10A-only-up
Study: PMC7018718
